# DNA-3-methyladenine glycosylase activity

Organism: Arabidopsis thaliana
Source: Gene Ontology annotations
Aspect: molecular function
Evidence codes: IBA biological aspect of ancestor; IEA electronic annotation

Catalysis of the reaction: DNA containing 3-methyladenine + H2O = DNA with abasic site + 3-methyladenine. This reaction is the hydrolysis of DNA by cleavage of the N-C1' glycosidic bond between the damaged DNA 3-methyladenine and the deoxyribose sugar to remove the 3-methyladenine, leaving an abasic site.

Genes annotated directly (2):
- AT1G75230 (DNA glycosylase superfamily protein): enables, IBA
- AT3G50880 (DNA glycosylase superfamily protein): enables, IBA

Genes annotated directly: enables, IEA (7):
- AT1G13635 (DNA glycosylase superfamily protein)
- AT1G15970 (DNA glycosylase superfamily protein)
- AT1G75090 (DNA glycosylase superfamily protein)
- AT1G80850 (DNA glycosylase superfamily protein)
- AT3G12710 (DNA glycosylase superfamily protein)
- AT5G44680 (DNA glycosylase superfamily protein)
- AT5G57970 (DNA glycosylase superfamily protein)

Identifier: GO:0008725
Synonyms: DNA-3-methyladenine glycosylase I activity
Parent terms: is a DNA-3-methylbase glycosylase activity
